# maltose catabolic process

Organism: Macaca mulatta
Source: Gene Ontology annotations
Aspect: biological process
Evidence codes: IEA electronic annotation

The chemical reactions and pathways resulting in the breakdown of the disaccharide maltose (4-O-alpha-D-glucopyranosyl-D-glucopyranose).

Genes annotated directly (1):
- MGAM (maltase-glucoamylase): involved in, IEA

Identifier: GO:0000025
Synonyms: malt sugar catabolic process; malt sugar catabolism; maltose breakdown; maltose degradation
Parent terms: is a maltose metabolic process; is a disaccharide catabolic process
